# muscle pioneer somite 6

Organism: Danio rerio
Source: Alliance of Genome Resources curated wild-type expression
Aspect: zebrafish anatomy

Muscle pioneer cell part of somite 6.

Genes expressed here (1):
- plce1 (phospholipase C, epsilon 1): (Pharyngula:Prim-5, RNA in situ) PMID:19332147

Identifier: ZFA:0000799
Synonyms: muscle pioneers somite 6
Parent terms: is a muscle pioneer; part of somite 6
